# HS-445

Organism: Homo sapiens
Source: Harmonizome dataset COSMIC Cell Line Gene Mutation Profiles
Set type: cell line
Association: gene-cell line associations by mutation of gene in cell line
Measurement: gene mutation by data aggregation

disease: lymphoma; Hodgkins disease (Cell Line Ontology, CLO_0003962)

Genes (262):
AAK1, ABCA13, ABCB4, ABCB5, ABCC10, ACOX3, ACSS2, ACTN4, ADCY2, ADGRF5, ADGRV1, ADSS2, AGRN, ALOX15, ANKHD1, ANKHD1-EIF4EBP3, ANKRD24, ANKZF1, AQP12B, ARFGEF3, ARHGAP20, ARHGAP26, ARHGAP32, ARHGAP9, ARSB,
ATP10A, ATP8A2, B3GALNT2, BAP1, BIRC2, BRINP3, BSN, BTG1, CAND1, CCDC160, CCDC61, CCDC73, CCNB3, CDH18, CELA2A, CEP95, CFTR, CIRSR, CLCN4, CLK2, CNBD1, CNTN5, CNTNAP3B, COG7, COX6B1P3,
CPAMD8, CPM, CPNE2, CSMD1, CSNK2A1, CTXN1, CYFIP2, DAZAP1, DDX53, DNAH3, DNAH8, DOK5, DSG2, DSPP, DTX4, DZIP1, EBF3, EGFR, EID3, EIF2S3, EME2, EP400, EPHA2, EPHA5, ERBB3,
FAM151A, FAM3A, FAT3, FBLIM1, FLG2, FLII, FLNB, FRRS1, FUT1, FZD4, G6PC2, GABRR1, GALNT6, GBP7, GCN1, GFPT1, GNAL, GNB1L, GNPDA1, GOLGA3, GPR161, GPSM2, GRIA3, HDAC7, HERC2,
HLA-B, HNRNPM, HYAL3, IGDCC3, IGFN1, INO80E, INPP5B, IPO4, ITPKB, JAKMIP1, KANSL1, KCNB1, KCNQ5, KIAA1671, KIRREL1, KNDC1, KRT35, KRT86, LAMA5, LCMT2, LENG8, LILRB2, LMTK1, LOXL2, LRP1B,
LRP2, MAP2K2, MAST2, MATK, MCF2L, MCM3AP, MCM4, MED12L, MEGF11, METTL3, MICAL3, MICU2, MRPL9, MRPS9, MTF1, MTMR7, MUC12, MUC4, MX1, MYO16, MYO5B, NCAPD2, NCOA1, NCOA3, NEMF,
NFASC, NLRP4, NR2C1, NRP2, NRSN2, NTM, NUP88, OCRL, OLFM4, OR13J1, OR51E2, OTOL1, P4HA2, PAK1, PDZD7, PHLDB1, PHLPP1, PHYH, PIK3C2G, PITRM1, PLA2R1, PLXNA1, PLXNA3, POGZ, POM121,
PPM1E, PRB2, PROCA1, PRPF38A, PTPRG, PTPRN, PTPRZ1, PXDN, QRICH2, RALGPS1, RBFA, REV1, RGS20, ROS1, RPE65, RTN4, SAFB2, SCN9A, SENP3, SERPINB4, SERPINE1, SETBP1, SH3BP5L, SHROOM2, SLC34A1,
SLC35D1, SMG5, SNX5, SON, SPHK2, SPTBN1, SRGAP1, SRP68, ST6GALNAC6, STK36, SYCP2, SYNE1, SYT6, SYT7, TBC1D10B, TBC1D2, TBC1D2B, TBC1D31, TCP10L, TDH, TDRD1, TMEM98, TOP3B, TPRA1, TRIM4,
TRPM5, TRPM6, TRRAP, TSPAN8, TTBK2, TUBB8, UBXN10, UNC13A, USH2A, USP24, VWF, WASHC4, WDR45B, WDR59, WWOX, XRCC4, YEATS2, YES1, ZBTB17, ZDBF2, ZDHHC21, ZFHX4, ZMIZ2, ZNF22, ZNF235,
ZNF268, ZNF426, ZNF518B, ZNF641, ZNF812P, ZNF846, ZNF98, ZRANB3, ZRSR2P1, ZSCAN10, ZSCAN22, ZSCAN5DP
